MP:0003717 pallor
Mus musculus, Enrichr library MGI Mammalian Phenotype 2017

Set type: genes associated with a phenotype

Genes (180):
Tll1 Krit1 Jak2 Zmiz1 Lrp1 Gata1 Crebbp Ptprb Ybx1 Nfatc1 Dbt Cox4i1 Eloa Icmt P4ha1 Nprl3 Tsc1 Hbb Kit Crkl Itgb1 Slc20a1 Kat6a Diaph3 Mapk14
Klf6 Lmf1 Tcf21 Ago2 Scnn1g Akt1 Lig1 Kitl Zfp36l2 Lsr Ccbe1 Ptger4 Nsdhl Elp1 Morf4l1 Pinx1 THUMPD3-AS1 Lmo4 Mdm4 Smad7 Coa5 Rb1cc1 Rxra Rasa3 Supt4a
Zfp148 Tal1 Npm1 Cdh5 Blm Xirp2 Fshr Tsc2 Paxip1 Xbp1 Mapk7 Tab2 Fubp1 Prkdc Jup Hbb-b1 Trp53 Sod2 Pck1 Aip Col5a2 Hba Lmo2 Tnrc6a Mgat1
F3 Ggnbp2 Birc6 Ncor1 Nf1 Syna Xpa Plk2 Arap3 Fst Gsc Fbxo45 Myh11 Pdgfrb Chd2 Trim71 F5 Hk1 Tmprss6 Zfpm1 Gata4 Polb Edaradd Pknox1 Klf1
Myo18a Hap1 Runx1t1 Pbx1 Cdh1 Pnpla6 Lpl Med31 Prdm6 Tmem100 Tulp3 Pak4 Tmod3 Meis1 Fermt3 Fgf9 Brd1 Plvap Tph1 Rasip1 Jmjd6 Ppp2r5c Spta1 Ate1 Map2k4
Cbfb Yy1 Gfi1b Pds5b Slc11a2 Hoxb4 Ank1 Grk2 Slc4a1 Tfrc Lhx2 Adar Fkbp1a Tnip1 Nfe2 Rhbdf1 Pros1 Kras Ikzf1 Lama4 Ern1 Slc19a1 Senp1 F2 Nfe2l1
Myb Abcb10 Ppp1r15b Ilk Gna13 Cox7c Pdcd10 Raf1 Slc40a1 Ncoa6 Zfpm2 Alas2 Gtf2ird1 Krt9 Epo Cox5b Hspa5 Tfpi Fbxw7 Arid3a Slc25a37 Gskip E2f4 Hlx Pkd1
Pou2f1 Slc4a4 Scg5 Sufu Tbk1
